Organism: Mus musculus
Source: miEAA, miRWalk GO mature

microRNAs (16):
- mmu-miR-7b-5p
- mmu-miR-155-5p
- mmu-miR-9-5p
- mmu-miR-124-3p
- mmu-miR-362-5p
- mmu-miR-324-3p
- mmu-miR-375-3p
- mmu-miR-425-5p
- mmu-miR-101a-3p
- mmu-miR-494-3p
- mmu-miR-433-3p
- mmu-miR-758-3p
- mmu-miR-96-5p
- mmu-miR-142a-3p
- mmu-miR-146a-5p
- mmu-miR-30e-5p

microRNA set: GO0051879 hsp90 protein binding
